Organism: Canis lupus familiaris
Source: Gene Ontology annotations
Aspect: biological process
Evidence codes: IEA electronic annotation

Genes annotated directly (1):
- PNPLA3 (patatin like phospholipase domain containing 3): involved in, IEA

GO term: triglyceride acyl-chain remodeling
Remodeling the acyl chains of triacylglycerol, through sequential deacylation and re-acylation reactions, to generate triacylglycerol containing different types of fatty acid acyl chains.
Identifier: GO:0036153
Synonyms: triacylglycerol acyl-chain remodeling; triglyceride acyl-chain remodelling
Parent terms: is a triglyceride metabolic process; is a acylglycerol acyl-chain remodeling
